Organism: Homo sapiens
Source: miEAA, GO Annotations indirect mature

microRNAs (38):
- hsa-miR-1225-3p
- hsa-miR-1233-3p
- hsa-miR-1827
- hsa-miR-192-5p
- hsa-miR-215-5p
- hsa-miR-2276-5p
- hsa-miR-3183
- hsa-miR-335-5p
- hsa-miR-3613-3p
- hsa-miR-3664-3p
- hsa-miR-371b-5p
- hsa-miR-373-5p
- hsa-miR-4467
- hsa-miR-4485-3p
- hsa-miR-4649-3p
- hsa-miR-4668-5p
- hsa-miR-4722-5p
- hsa-miR-4723-3p
- hsa-miR-4730
- hsa-miR-4768-3p
- hsa-miR-510-5p
- hsa-miR-512-5p
- hsa-miR-5197-3p
- hsa-miR-574-5p
- hsa-miR-616-5p
- hsa-miR-642a-5p
- hsa-miR-6769b-3p
- hsa-miR-6770-3p
- hsa-miR-6778-3p
- hsa-miR-6807-5p
- hsa-miR-6817-3p
- hsa-miR-6840-3p
- hsa-miR-6873-3p
- hsa-miR-6892-3p
- hsa-miR-7110-3p
- hsa-miR-7160-5p
- hsa-miR-873-5p
- hsa-miR-98-5p

microRNA set: prosaposin receptor activity (GO:0036505)
